Organism: Xenopus tropicalis
Source: Alliance of Genome Resources disease annotations
Evidence codes: IEA electronic annotation

Associated genes (14):
- serpine1 (serpin peptidase inhibitor, clade E (nexin, plasminogen activator inhibitor type 1), member 1): marker via orthology, IEA based on SERPINE1 (Hsa)
- alpl (alkaline phosphatase, liver/bone/kidney): marker via orthology, IEA based on ALPL (Hsa)
- thbd (thrombomodulin): marker via orthology, IEA based on THBD (Hsa)
- apoe (apolipoprotein E): implicated via orthology, IEA based on APOE (Hsa)
- LOC100485927 (toll-like receptor 2 type-2): marker via orthology, IEA based on TLR2 (Hsa), Tlr2 (Rno)
- lipc (lipase C, hepatic type): implicated via orthology, IEA based on LIPC (Hsa)
- usf1 (upstream transcription factor 1): implicated via orthology, IEA based on USF1 (Hsa)
- tlr2 (toll like receptor 2): marker via orthology, IEA based on TLR2 (Hsa), Tlr2 (Rno)
- vwf (von Willebrand factor): marker via orthology, IEA based on VWF (Hsa)
- LOC100497748 (thrombomodulin): marker via orthology, IEA based on THBD (Hsa)
- lpl (lipoprotein lipase): implicated via orthology, IEA based on LPL (Hsa)
- add1 (adducin 1): implicated via orthology, IEA based on ADD1 (Hsa)
- apob (apolipoprotein B): marker via orthology, IEA based on APOB (Hsa)
- hnf4a (hepatocyte nuclear factor 4 alpha): implicated via orthology, IEA based on HNF4A (Hsa)

Disease: familial combined hyperlipidemia
A type of familial lipid metabolism disorder characterized by a variable pattern of elevated plasma CHOLESTEROL and/or TRIGLYCERIDES. Multiple genes on different chromosomes may be involved, such as the major late transcription factor (UPSTREAM STIMULATORY FACTORS) on CHROMOSOME 1.
Identifier: DOID:13809
Synonyms: familial combined hyperlipidemias; familial multiple lipoprotein-type hyperlipidemia; FCHL; hyperbetalipoproteinemia with prebetalipoproteinemia; HYPERLIPIDEMIA, FAMILIAL COMBINED, LPL RELATED; mixed hyperlipidaemia
Parent terms: is a familial hyperlipidemia
